Gene set: tir domain binding
Species: Homo sapiens
Database: Harmonizome dataset GO Molecular Function Annotations 2015
Description: Interacting selectively and non-covalently with a Toll-Interleukin receptor (TIR) domain of a protein. The TIR domain is an intracellular 200 residue domain that is found in the Toll protein, the interleukin-1 receptor (IL-1R), and MyD88; it contains three highly-conserved regions, and mediates protein-protein interactions between the Toll-like receptors (TLRs) and signal-transduction components. (Gene Ontology, GO_0070976)
Link: http://amigo.geneontology.org/amigo/term/GO:0070976
Set type: molecular function

Genes (1):
MYD88
